mitochondrial complex I deficiency, nuclear type 24
Homo sapiens, GenCC gene-disease validity submissions

Identifier: MONDO:0032628

Genes (1):
- NDUFB9 (NADH:ubiquinone oxidoreductase subunit B9): limited (autosomal recessive, Ambry Genetics); limited (unknown, Labcorp Genetics (formerly Invitae)) PMID:20818383 PMID:22200994; moderate (autosomal recessive, PanelApp Australia) PMID:22200994 PMID:38129218
